# anchor cell

Organism: Caenorhabditis briggsae
Source: WormBase anatomy annotations

anchor cell, induces vulva, part of hermaphrodite gonad.

Genes expressed here (3):
- CBG02702 (Protein CBG02702): WBPaper00044493
- Cbr-hda-1 (Protein CBR-HDA-1): WBPaper00043890
- Cbr-lin-3 (Protein CBR-LIN-3): WBPaper00050069

Identifier: WBbt:0004522
Parent terms: is a hermaphrodite somatic gonadal cell
